# PMC7725734-mmc1.xlsx-down-reg lg2FC -1 Padj 0 001-Unnamed 16

Organism: Homo sapiens
Source: Enrichr library Rummagene signatures
Set type: gene sets mined from supplementary tables of open-access papers
Resource: https://rummagene.com/

Labelled down (403):
ABCE1, ABCF2, ABCF2-H2BK1, ADAM23, AGL, AIMP2, ALDH1B1, ALG14, ALG8, ALKBH8, ALMS1, AMDHD2, AMER1, AMOT, AMPD3, ANK2, AP3B1, AP5S1, APC, AQR, AR, ARFIP1, ARHGAP18, ARHGAP22, ARL15,
ARMCX4, ARMCX5, ARSJ, ASAH2, ASCC3, ASF1A, ATG4C, ATIC, ATPSCKMT, ATR, AUNIP, BABAM2, BCAT1, BICC1, BOP1, BSN, BTBD9, C1QTNF1, CACNA2D1, CALHM5, CARMIL1, CCDC138, CCDC51, CCDC71, CCDC91,
CCDC9B, CCNJL, CENPB, CENPF, CEP290, CHAMP1, CHDH, CHMP6, CHPF2, CIP2A, CLCN5, CLMP, CLN6, CNDP2, COQ2, CPLANE1, CROT, CSPG4, CSTF2T, CTNS, CTPS1, CTTNBP2NL, CYREN, D2HGDH, DAB2,
DARS2, DBNL, DCUN1D1, DDI2, DDX18, DDX20, DDX28, DHX36, DHX37, DIAPH2, DLD, DMC1, DNAAF19, DNAJC22, DOLK, DOP1A, DPH6, DTWD2, DYNC2H1, EHHADH, ELFN2, EMG1, EMILIN2, EPDR1, ERCC6,
ERLIN2, EXOC6, EXOC6B, F8A1, F8A2, F8A3, FAABTP, FAM124A, FARS2, FARSB, FAS, FASTKD2, FERMT1, FKTN, FOXRED2, FPGT, FUT4, FZD8, GDAP1, GEMIN4, GEMIN5, GFM1, GPATCH4, GPD2, GPHN,
GTF2H2, GTF2H2C, GTF2H2C_2, GTF2H3, GUF1, GYS1, HEATR1, HEATR3, HELLS, HES5, HGH1, HIF1AN, HLCS, HOMER1, HOMEZ, HPS5, HPS6, HS6ST2, IARS1, IDE, IFT38, IFT88, IGSF10, IKBKE, IMPACT,
INKA2, INTS5, IPO11, IPO4, ITGA3, ITGA4, JMJD4, JRK, JRKL, KBTBD4, KCTD11, KDM5A, KICS2, KIF20B, KLHL4, KLHL9, L3HYPDH, LACTB2, LENG9, LMBR1, LRBA, LRRC8B, LRRC8D, MAGEE1, MARS2,
MBTPS2, MDN1, MED11, MED7, MEGF10, METAP1D, METTL1, METTL6, METTL8, MFAP3, MFSD1, MICALL1, MKLN1, MMACHC, MNS1, MOB3A, MOB4, MPDZ, MRPL1, MRPL19, MRPL46, MTAP, MTERF4, MTG1, MTR,
MTREX, MYBBP1A, MYCBP2, MYO5C, NAA15, NAA40, NAT10, NBN, NCBP1, NFE2L3, NFX1, NLN, NME7, NOC3L, NOL6, NOP9, NPAT, NUDCD1, NUDT12, ORC3, ORC5, OSBPL3, OTUD6B, OXNAD1, OXSM,
PABIR1, PAQR5, PARD3B, PDCD11, PDF, PELI3, PEX3, PFAS, PIGO, PLEKHG4, PLPPR4, PNPT1, POLA2, POLR1A, POLR1B, POLR3B, POLR3C, POLR3H, POP1, POU3F2, PPAN, PPAN-P2RY11, PPIP5K2, PPP1R3D, PPP1R9A,
PRKACB, PRKDC, PRMT3, PRMT6, PRORP, PSKH1, PSME3, PSMG1, PTCD2, PTPRF, PTRH1, PUM3, PYCR3, RAD50, RAD51D, RANBP2, RANBP6, RASSF5, RBM19, RELCH, RFESD, RHBDD1, RIF1, RIMBP3, RIMBP3B,
RIMBP3C, RIOX2, RMI1, RPE, RPEL1, RPP40, RRP15, RRS1, RTN4IP1, RWDD2B, SACK1H, SCFD2, SDAD1, SDSL, SETD6, SH2D4A, SHPRH, SIRAL1, SKIC3, SKIDA1, SLAIN1, SLC12A9, SLC19A1, SLC24A1, SLC26A2,
SLC33A2, SLC38A9, SLC4A4, SLC6A15, SLC7A11, SLC8A1, SMAD6, SMARCAD1, SMC2, SMUG1, SNTB1, SNX19, SORL1, SOX2, SRBD1, SRD5A3, SRFBP1, STAG1, STXBP4, SUSD5, SVEP1, SYNCRIP, SYNE1, SYNM, SYT14,
TAMM41, TANGO6, TBC1D5, TBCK, TENM3, TEX15, THADA, THEM6, THNSL1, THUMPD3, TIGD2, TLCD1, TMA16, TMEM120B, TMEM144, TMEM177, TMLHE, TMX1, TNS1, TOE1, TOMM40L, TP53, TPCN2, TRIM32, TRIM62,
TRMT10C, TRMT61A, TSEN2, TSLIG3B, TSR1, TTC12, TTC27, TTC5, TTPAL, TXNDC9, TXNRD3, TYW2, UBE4A, UCHL5, UMPS, URB1, URB2, USP13, USP40, UTP15, UTP20, VMA12, VPS13C, VWA1, VWA8,
WASHC4, WASHC5, WDR17, WDR3, WDR35, WDR4, WDR5B, WDR7, WDR73, WDR77, WDR89, WDR91, XRCC2, YTHDC2, ZBED5, ZBTB39, ZBTB40, ZBTB45, ZFP41, ZKSCAN2, ZNF18, ZNF287, ZNF292, ZNF319, ZNF518A,
ZNF623, ZNF780A, ZRANB3

Study: PMC7725734
